GO term: regulation of mitotic spindle assembly
Species: Candida parapsilosis CDC317
Database: Gene Ontology annotations
Description: Any process that modulates the frequency, rate or extent of mitotic spindle assembly.
Identifier: GO:1901673
Synonyms: regulation of spindle assembly involved in mitosis
Parent terms: is a regulation of mitotic spindle organization; is a regulation of spindle assembly
Regulates: regulates mitotic spindle assembly
Aspect: biological process
Evidence codes: IEA electronic annotation

Genes annotated directly (1):
- CPAR2_702230 (Ran guanyl-nucleotide exchange factor): acts upstream of or within, IEA
